Set: Galabiosylceramide (d18:1/26:0)
Species: Homo sapiens
Database: Harmonizome dataset HMDB Metabolites of Enzymes
Link: http://www.hmdb.ca/metabolites/HMDB04839
Set type: metabolite
Association: protein-metabolite associations by manual literature curation
Measurement: association by literature curation

Genes (59):
CERS5, ACER1, PIGU, GLA, GBA1, GPAA1, SMPD3, CPTP, PIGS, LBP, B3GALT5, ABCA7, CD1D, UGCG, PLEKHA8, CD1B, PIGV, PIGY, ACER2, GM2A, CD1C, PIGL, CERT1, PIGM, PIGC,
PIGO, ASAH2, KLRB1, PIGX, SMPD1, GBGT1, PIGP, PIGF, SMPD4, PIGT, PIGW, SMPD2, PIGK, GLTPD2, PIGH, GLTP, GBA2, ASAH1, PIGB, B3GNT5, CD1E, PIGG, CERS1, PIGQ, PIGN,
GALC, PIGZ, PIGA, NPC2, PLEKHA8P1, ASAH2B, CD1A, GAL3ST1, ENPP7
